Structure: epithelium of penile urethra
Species: Mus musculus
Database: Alliance of Genome Resources curated wild-type expression
Identifier: EMAPA:30946
Parent terms: part of penile urethra
Aspect: anatomical structure

Genes expressed here (4):
- Dgkk (diacylglycerol kinase kappa): (TS28, immunohistochemistry) PMID:26162297
- Fkbp4 (FK506 binding protein 4): (TS26, RNA in situ) PMID:20605780
- Ar (androgen receptor): (TS26, immunohistochemistry) PMID:11735006
- Krt14 (keratin 14): (TS26, immunohistochemistry) PMID:20605780
